Structure: dopaminergic PAL neuron
Species: Drosophila melanogaster
Database: Alliance of Genome Resources curated wild-type expression
Description: A dopaminergic neuron whose cell body is located in a cluster of approximately 5 cell bodies in the cortex located lateral to the dorsal portion of the vertical lobes in the middle of the superior lateral protocerebrum of the adult brain. It belongs to the DPLam primary lineage, but does not mature until the pupal stage (Hartenstein et al., 2017).
Identifier: FBbt:00100215
Synonyms: dopaminergic PAL1 neuron; PAL; PAL cluster neuron
Parent terms: is a supraesophageal ganglion neuron; is a primary neuron; is a adult VLPd1 lineage neuron; is a adult dopaminergic neuron; part of adult brain
Child terms with annotated genes: adult fruitless aSP4 neuron (3)

Genes expressed here (4):
- DAT (Dopamine transporter): (adult stage, in situ reporter) PMID:29642019
- Ddc (Dopa decarboxylase): (adult stage, in situ reporter) PMID:24239353; (adult stage, in situ reporter) PMID:19837039; 2 more
- ple (pale): (adult stage, in situ reporter) PMID:23022067; (adult stage, in situ reporter) PMID:29642019; 9 more
- Vmat (Vesicular monoamine transporter): (adult stage, in situ reporter) PMID:29642019

Further genes annotated to more specific terms (2):
- fru (fruitless)
- CtsL1 (Cathepsin L1)
